Gene set: PMC6754502-41598 2019 50051 MOESM3 ESM.xlsx-Br Heat LPS-Gene Symbol IRF6
Species: Homo sapiens
Database: Enrichr library Rummagene transcription factors
Study: PMC6754502
Set type: gene sets mined from supplementary tables of open-access papers
Resource: https://rummagene.com/

Genes (75):
- ABCG2 (ATP binding cassette subfamily G member 2 (JR blood group))
- ABHD12B (abhydrolase domain containing 12B)
- ABLIM3 (actin binding LIM protein family member 3)
- AFAP1L1 (actin filament associated protein 1 like 1)
- AHNAK2 (AHNAK nucleoprotein 2)
- ANTXR1 (ANTXR cell adhesion molecule 1)
- ASPN (asporin)
- BMPER (BMP binding endothelial regulator)
- C1QTNF1 (C1q and TNF related 1)
- C1QTNF6 (C1q and TNF related 6)
- CD34 (CD34 molecule)
- CD38 (CD38 molecule)
- CHRNA1 (cholinergic receptor nicotinic alpha 1 subunit)
- CHST4 (carbohydrate sulfotransferase 4)
- CLDN1 (claudin 1)
- CLMP (CXADR like cell adhesion molecule)
- CNR1 (cannabinoid receptor 1)
- COL1A2 (collagen type I alpha 2 chain)
- COL5A1 (collagen type V alpha 1 chain)
- CYP4V2 (cytochrome P450 family 4 subfamily V member 2)
- DENND2A (DENN domain containing 2A)
- DEPTOR (DEP domain containing MTOR interacting protein)
- DNM1 (dynamin 1)
- DSG2 (desmoglein 2)
- EBF3 (EBF transcription factor 3)
- ELN (elastin)
- FGB (fibrinogen beta chain)
- FGFBP1 (fibroblast growth factor binding protein 1)
- FGFRL1 (fibroblast growth factor receptor like 1)
- FGG (fibrinogen gamma chain)
- FHL5 (four and a half LIM domains 5)
- GLT8D2 (glycosyltransferase 8 domain containing 2)
- GPC4 (glypican 4)
- GPT (glutamic--pyruvic transaminase)
- HAPLN3 (hyaluronan and proteoglycan link protein 3)
- IGFBP5 (insulin like growth factor binding protein 5)
- IL13RA2 (interleukin 13 receptor subunit alpha 2)
- ITGA11 (integrin subunit alpha 11)
- ITIH5 (inter-alpha-trypsin inhibitor heavy chain 5)
- KANK4 (KN motif and ankyrin repeat domains 4)
- KCNJ5 (potassium inwardly rectifying channel subfamily J member 5)
- LAMA4 (laminin subunit alpha 4)
- LMCD1 (LIM and cysteine rich domains 1)
- LRRC17 (leucine rich repeat containing 17)
- MAOA (monoamine oxidase A)
- MAP3K15 (mitogen-activated protein kinase kinase kinase 15)
- MEOX2 (mesenchyme homeobox 2)
- NAALAD2 (N-acetylated alpha-linked acidic dipeptidase 2)
- NHS (NHS actin remodeling regulator)
- NIPAL2 (NIPA like domain containing 2)
- NPTX1 (neuronal pentraxin 1)
- NTRK2 (neurotrophic receptor tyrosine kinase 2)
- NXN (nucleoredoxin)
- PCDH18 (protocadherin 18)
- PDGFC (platelet derived growth factor C)
- PNPLA3 (patatin like domain 3, 1-acylglycerol-3-phosphate O-acyltransferase)
- PODXL (podocalyxin like)
- RAMP2 (receptor activity modifying protein 2)
- REM1 (RRAD and GEM like GTPase 1)
- RERGL (RERG like)
- RFLNB (refilin B)
- RNF152 (ring finger protein 152)
- RPH3A (rabphilin 3A)
- S100A11 (S100 calcium binding protein A11)
- SDC4 (syndecan 4)
- SH3GL2 (SH3 domain containing GRB2 like 2, endophilin A1)
- SRPX (sushi repeat containing protein X-linked)
- ST6GALNAC3 (ST6 N-acetylgalactosaminide alpha-2,6-sialyltransferase 3)
- TCF21 (transcription factor 21)
- TNFRSF13C (TNF receptor superfamily member 13C)
- TUB (TUB bipartite transcription factor)
- TWIST2 (twist family bHLH transcription factor 2)
- WNT11 (Wnt family member 11)
- WNT5A (Wnt family member 5A)
- ZBTB47 (zinc finger and BTB domain containing 47)
